# c1d

Organism: Homo sapiens
Source: Harmonizome dataset GeneRIF Biological Term Annotations
Set type: biological term
Association: gene-biological term associations from literature-supported statements describing functions of genes
Measurement: association by literature curation

C1D nuclear receptor corepressor. The protein encoded by this gene is a DNA binding and apoptosis-inducing protein and is localized in the nucleus. It is also a Rac3-interacting protein which acts as a corepressor for the thyroid hormone receptor. This protein is thought to regulate TRAX/Translin complex formation. Alternate splicing results in multiple transcript variants that encode the same protein. Multiple pseudogenes of this gene are found on chromosome 10.[provided by RefSeq, Jun 2010] (NCBI Entrez Gene Database, 10438)

Genes (2):
- C1D (C1D nuclear receptor corepressor)
- ERCC3 (ERCC excision repair 3, TFIIH core complex helicase subunit)
